# Onvansertib

Organism: Homo sapiens
Source: Probes & Drugs

Targets (9):
- CSNK2A1 (casein kinase 2 alpha 1): biochemical pActivity 6.08
- PLK3 (polo like kinase 3): inhibitor; biochemical pActivity 5.0
- PLK1 (polo like kinase 1): inhibitor; biochemical pActivity 8.7; drug target
- FLT3 (fms related receptor tyrosine kinase 3): inhibitor; biochemical pActivity 6.29
- CSNK2A2 (casein kinase 2 alpha 2): biochemical pActivity 6.08
- MELK (maternal embryonic leucine zipper kinase): biochemical pActivity 6.13
- CSNK2B (casein kinase 2 beta): biochemical pActivity 6.08
- PLK2 (polo like kinase 2): inhibitor; biochemical pActivity 5.0
- CSNK2A3 (casein kinase 2 alpha 3): biochemical pActivity 6.08
